Organism: Bos taurus
Source: Gene Ontology annotations
Aspect: biological process
Evidence codes: IEA electronic annotation

Genes annotated directly (3):
- KDF1 (keratinocyte differentiation factor 1): involved in, IEA
- FERMT1 (FERM domain containing kindlin 1): involved in, IEA
- FBLN1 (fibulin 1): involved in, IEA

Further genes annotated to more specific terms (1):
- TSC22D1 (TSC22 domain family member 1)

GO term: negative regulation of stem cell proliferation
Any process that stops, prevents or reduces the frequency, rate or extent of stem cell proliferation.
Identifier: GO:2000647
Parent terms: is a negative regulation of cell population proliferation; is a regulation of stem cell proliferation
Regulates: negatively regulates stem cell proliferation
Child terms with annotated genes: negative regulation of hematopoietic stem cell proliferation (1)
